HIVEP3 (HIVEP zinc finger 3)
Homo sapiens, ChEA3 tissue library, circulatory

Content: genes co-expressed with the factor in samples of this tissue

Co-expressed genes (300):
AC008686.1, SLITRK1, SALL4, SLC4A1, ARK2C, SCRG1, MARCKSL1P2, FKBP9P1, RHOXF2B, SULT1A1, CSF2RA, FOXD2, KLLN, DNAJB5P1, PIGM, CFAP251, LMO3, GDF11, RHOXF2, GCM1, RP11-111F16.2, DMWD, MSI1, CPEB1, CTC-479C5.12,
PER2, RPS3AP46, SLC25A45, CICP27, C6orf132, FZD5, ZNF688, MARCHF6, VDAC1P8, PDZD7, ARID3A, COG8, PAQR7, PTGIR, ADD2, RP11-358L22.2, HTATSF1P1, DLX6, RP11-154D6.2, CRB1, SLC17A8, THRB, TMED4, NKX3-1, ARHGEF26,
PPIL6, GPR35, AC004386.4, IL5RA, SCYL3, TBR1, PAX6, NEK8, SLC25A48, SLITRK2, AC091493.1, LRRC4C, BTN3A2, HOMER2, RP5-928E24.4, GRIN2A, ALG14, RP11-484L7.1, LYPD4, GBP1P1, LCMT2, CTD-2521M24.4, RIC8B, PCDHA5, LIN52,
SYT12, NOG, ST8SIA1, SOCS2, AC013474.4, KLHL34, RP11-628J14.1, LILRA5, LPIN3, SIX3, FAM124A, CRIPT, KIF3B, APOOL, RP13-93L13.2, ARHGAP44, RP11-113I24.1, EEF1A1P31, FFAR2, TBXA2R, DPP6, MACC1, PAN3, UBTFL11, ARX,
KLHDC7A, NMD3, AC013470.8, MYO3B, PCDHB1, Z97634.3, OR9Q1, SENP7, TAPBP, RP11-629F19.1, MIX23, CELF5, IFNL3P1, PLD5, GDNF, AMER3, GRM3, UBTFL9, SPATA17, TMEM68, CACNA1E, TTC22, PHACTR3, GGT6, CADM1,
PXYLP1, RNF122, G6PC2, GJD2, HMGN2P17, AC073055.2, RP1-296G17.3, ABC13-47656900H15.1, ASIC2, RP11-492D6.3, SLC35F1, RAB12, KB-1980E6.2, TCF24, ZNF99, IQCN, PATJ, CIROZ, MTHFD2P1, OR51E2, SKIDA1, RIPPLY3, SLC60A2P1, KCNG4, KAT7,
AC002429.5, DCAF4L1, RP11-354K4.1, PEAK3, HNF4A, AP1M1, PHACTR1, CNEP1R1, OPRK1, CTD-2369P2.10, GPR157, EYA1, IBA57, CCNB3P1, RP11-613H2.2, ZNF280B, TBX6, FKBP1C, CHST5, CNR2, LLNLF-187D8.1, AC006509.7, LDLRAD1, BICDL2, METTL2A,
PSPN, SLC29A4, ASB8, DNMT3A, PRRT2, VPS53, MLLT3, DCD, ADAM29, RP11-15G8.1, KIF5A, PCNX2, RND1, PNPLA1, PDGFA, MIXL1, ANKS1B, RPS13P2, ZNF414, TTC39C, RP11-401N16.2, MEFV, TPM4P1, PLAG1, VRK3,
ABC7-42418200C9.1, ZNF462, PGBD5, CEACAM8, ARF6, SYT14, SLC7A9, FAM110D, RND2, ANKRD36BP1, CCDC170, UNGP1, SLC3A1, CFAP157, SOX11, PPM1N, PRRG3, RP11-480I12.9, CNNM2, LIPH, ELAVL3, MS4A10, BCDIN3D, ZSCAN4, CEP43,
ZDHHC8BP, RPS6KA6, ATP8A2, WDR36, ADH6, FAM76A, USP27X, AARS1P1, ABC12-47043100G14.2, ABHD17AP7, AC003958.6, AC004062.2, AC004866.1, AC005040.3, AC005042.1, AC005176.1, AC005176.3, AC005178.1, AC005626.3, AC005741.2, AC005777.3, AC005794.1, AC006070.12, AC006133.7, AC006328.1,
AC006328.9, AC006335.10, AC006390.4, AC006499.9, AC007115.3, AC007322.1, AC007322.3, AC007322.5, AC007742.3, AC007967.2, AC007967.4, AC008622.1, AC008641.1, AC008984.7, AC009161.1, LINC03052, AC009237.6, AC009477.7, AC009480.4, AC009491.1, AC009892.2, AC009947.5, AC009969.1, AC010086.5, AC010141.1,
AC010141.6, AC010141.8, AC010154.2, AC010518.2, AC010518.3, AC011233.2, AC011380.1, AC012005.2, AC012075.1, AC012363.1, AC013410.2, AC013442.1, AC015818.6, AC016734.1, AC018696.4, AC018880.1, AC018902.1, AC019185.3, AC022210.1, AC023274.4, AC023274.6, AC024082.3, AC026449.1, AC027124.2, AC027124.3
